Organism: Nakaseomyces glabratus CBS 138
Source: Gene Ontology annotations
Aspect: biological process
Evidence codes: IEA electronic annotation

Genes annotated directly (1):
- CAGL0L07678g: acts upstream of or within, IEA

Further genes annotated to more specific terms (4):
CAGL0I10989g, CAGL0E00363g, CAGL0B00220g, CAGL0K09614g

GO term: rRNA modification
The covalent alteration of one or more nucleotides within an rRNA molecule to produce an rRNA molecule with a sequence that differs from that coded genetically.
Identifier: GO:0000154
Parent terms: is a rRNA processing; is a RNA modification
Child terms with annotated genes: rRNA methylation (3); rRNA acetylation (1)
